Organism: Sus scrofa
Source: Gene Ontology annotations
Aspect: biological process
Evidence codes: IEA electronic annotation

Genes annotated directly (1):
- LCN2 (lipocalin 2): involved in, IEA

GO term: siderophore transport
The directed movement of siderophores, low molecular weight Fe(III)-chelating substances, into, out of or within a cell, or between cells, by means of some agent such as a transporter or pore.
Identifier: GO:0015891
Synonyms: iron-siderophore transport; siderophore-iron transport
Parent terms: is a iron coordination entity transport
